Organism: Homo sapiens
Source: miEAA, miRPathDB GO Biological process mature

microRNAs (9):
- hsa-miR-130a-3p
- hsa-miR-130b-3p
- hsa-miR-210-3p
- hsa-miR-301a-3p
- hsa-miR-301b-3p
- hsa-miR-34a-5p
- hsa-miR-3666
- hsa-miR-4295
- hsa-miR-454-3p

microRNA set: protein depolymerization
